Compound: GW709213X
Species: Homo sapiens
Database: Probes & Drugs

Targets (11):
- TNIK (TRAF2 and NCK interacting kinase): inhibitor; biochemical pActivity 5.62
- ACVR1B (activin A receptor type 1B): inhibitor; biochemical pActivity 7.41
- NQO2 (N-ribosyldihydronicotinamide:quinone dehydrogenase 2): inhibitor; biochemical pActivity 6.03
- PRKD3 (protein kinase D3): inhibitor; biochemical pActivity 6.71
- TGFBR2 (transforming growth factor beta receptor 2): inhibitor; biochemical pActivity 5.88
- TNK1 (tyrosine kinase non receptor 1): inhibitor; biochemical pActivity 6.35
- CDK7 (cyclin dependent kinase 7): inhibitor; biochemical pActivity 5.96
- CSNK1D (casein kinase 1 delta): inhibitor; biochemical pActivity 5.82
- TGFBR1 (transforming growth factor beta receptor 1): inhibitor; biochemical pActivity 7.9
- GAK (cyclin G associated kinase): inhibitor; biochemical pActivity 5.94
- PRKD2 (protein kinase D2): inhibitor; biochemical pActivity 6.71
